Gene list: Panc 04.03
Species: Homo sapiens
Database: Enrichr library DepMap WG CRISPR Screens Broad CellLines 2019
Set type: genes whose CRISPR knockout reduces the fitness of a cancer cell line
Resource: https://depmap.org/

Genes (344):
CEP68, SYT15, SDHAF1, PAICS, COQ5, DPH5, ATP5MC1, CAD, DPH1, TNPO1, TMEM97, PGM3, FGFR1OP2, MAEA, CTNNB1, MRPL22, ZFP36L1, GNPNAT1, MED25, H2BC18, CAND1, CDH1, ZBTB7A, TUBD1, SLC4A5,
AFDN, SLC3A2, LIN52, H2AC18, BRD2, MGAT1, CHLSN, TTC7A, ACTR3, HSD11B1L, YAP1, EDEM2, HNF1B, TMEM127, GLS, EFR3A, SYT5, GATAD2A, E2F1, SEPHS1, ARID3A, RHPN1, CLK2, DLST, DROSHA,
EMC6, LSM14A, TPM4, TBL1XR1, HEXIM1, ATXN7L3, PEX1, UBE2Z, FSAF1, C16orf86, ZNF174, HNRNPUL2, WDR83OS, CDC25B, GTF2F1, ATIC, ZNF622, SPDYE1, PPME1, DLG5, PEF1, CWC25, FAM120A2P, NBPF15, CCNC,
VPS16, ANKRD17, ANKRD11, GOLGA6L6, SGPP1, PXN, NDUFS1, TBP, CYB5R4, PCNX3, SCYL1, HDAC4, JUNB, RAC3, CTDNEP1, PRAMEF5, ADAT3, OVOL2, BRPF1, CS, DDRGK1, LENG1, ESRRA, ELOVL1, LSM10,
UBIAD1, EGFR, SNRPA, RHOA, FERMT1, MIMS1, PRP4K, KLF5, RRAGC, CBLN1, MEAF6, UBE2C, TRIM49C, MAPKAP1, TAF13, ABCB10, EXOC2, GRHL2, MED24, TEAD4, LCMT1, KRTAP4-7, NDUFB7, EMC2, BORCS8,
DNMT1, SLC25A19, SLBP, ADSS2, MPRIP, CTC1, CR1L, EGLN1, SLC7A1, MRPL37, PCED1B, GGNBP2, CHTOP, NCLN, UMPS, H2BC10, SMUG1, TAF6L, CTNND1, PPIAL4D, DDX19B, SET, TBC1D28, ARPC2, DDX39B,
STT3B, H2AC14, ILK, BRAT1, SMURF2, HEATR3, TEAD1, FBXW11, DTX2, COIL, LPAR2, NME2, KLHDC8A, NDUFS8, CCDC107, NUP37, RAB10, NSMCE4A, HDAC7, OGDH, SAP130, SP2, TRNAU1AP, LINC02875, ITGB1,
EAF1, RFFL, IPO5, BRD8, H2BC21, TAF3, TMEM240, ACD, PCNT, RHEB, STX4, INTS12, TMEM201, FOSL1, PROCA1, EIPR1, MED16, MED23, SLC4A7, GTF2H2, RSU1, TIPARP, PDS5A, STT3A, OR4A47,
ITGA3, GPI, SP1, TREML2, ALDH18A1, ACACA, TSC22D2, SMARCA5, MOK, PPP6R3, DLD, FPGS, TYMS, KIF2C, CTNNA1, STN1, RSAD1, AMD1, BCAN, VPS52, PTMA, CEP152, KRT17, KMT2D, MTRNR2L1,
ZNF133, FDX1, TVP23C, UXS1, RBSN, RAB11A, OST4, XPOT, C3orf38, DPPA2, KRT18, MAP1LC3B, GOLGA8R, MSL1, RBIS, GART, OR4N2, ZC3H3, KCTD10, ZNF629, LIPT1, PMM2, ZBTB7B, VPS4B, SMG8,
CAMLG, DNAJB6, LST1, TCF7L2, VPS4A, PKN2, IDH3A, ESPN, PNISR, DOCK5, ARHGEF7, KRTAP10-9, HS6ST1, MAP3K2, GFPT1, NISCH, NAGLU, SLC39A10, FIS1, IRX3, RANBP3, PIP5K1A, BTF3, CPAMD8, CYFIP1,
RIC8A, FLII, DOCK6, PIGB, MARCHF9, SPTSSA, AHCYL1, OR8A1, TRMT6, SP3, KRAS, LIMS1, IRS2, ARF1, ASH1L, MATR3, FOXM1, TIPRL, TGFBR1, COX6A1, KIF18B, B4GALT3, C17orf58, ABT1, PIGH,
RBM18, MTHFD1, CDK4, HAPLN2, WDR48, MTR, SLX9, CMIP, RFK, FH, VPS72, PEX6, CERS2, PUM1, STAMBP, NUP50, SNRPB2, SLC1A5, SEPTIN9, GOLGA6L10, TEPSIN, PIK3CA, RPIA, PFAS, TRIT1,
PGP, BAK1, FAM219A, H2BC3, MEX3A, TEAD3, PARD6B, GOLGA8N, TM2D1, UBE2Q1, MED27, WWTR1, ABCG1, TUSC2, LIAS, NAMPT, IRF2BP2, BTAF1, PDCL
